Disease: Galloway-Mowat syndrome 2
Species: Caenorhabditis elegans
Database: Alliance of Genome Resources disease annotations
Description: A Galloway-Mowat syndrome that has material basis in hemizygous mutation in the LAGE3 gene on chromosome Xq28.
Identifier: DOID:0080244
Synonyms: Galloway-Mowat syndrome 2, X-linked; GAMOS2; LAGE3-RELATED CONDITION
Parent terms: is a X-linked recessive disease; is a Galloway-Mowat syndrome
Evidence codes: IEA electronic annotation

Associated genes (1):
- F59A2.5 (L antigen family member 3): implicated via orthology, IEA based on LAGE3 (Hsa)
